sodium channel activity
Homo sapiens, Harmonizome dataset GO Molecular Function Annotations 2023

Catalysis of facilitated diffusion of a sodium ion (by an energy-independent process) involving passage through a transmembrane aqueous pore or channel without evidence for a carrier-mediated mechanism. (Gene Ontology, GO_0005272)

Link: http://amigo.geneontology.org/amigo/term/GO:0005272
Set type: molecular function
Association: gene-molecular function associations from curated gene annotations
Measurement: association by literature curation

Genes (38):
- ASIC1 (acid sensing ion channel subunit 1)
- ASIC2 (acid sensing ion channel subunit 2)
- ASIC3 (acid sensing ion channel subunit 3)
- ASIC4 (acid sensing ion channel subunit family member 4)
- ASIC5 (acid sensing ion channel subunit family member 5)
- GRIK1 (glutamate ionotropic receptor kainate type subunit 1)
- GRIK2 (glutamate ionotropic receptor kainate type subunit 2)
- GRIK3 (glutamate ionotropic receptor kainate type subunit 3)
- GRIK4 (glutamate ionotropic receptor kainate type subunit 4)
- GRIK5 (glutamate ionotropic receptor kainate type subunit 5)
- HCN1 (hyperpolarization activated cyclic nucleotide gated potassium channel 1)
- HCN2 (hyperpolarization activated cyclic nucleotide gated potassium and sodium channel 2)
- HCN3 (hyperpolarization activated cyclic nucleotide gated potassium channel 3)
- HCN4 (hyperpolarization activated cyclic nucleotide gated potassium channel 4)
- KCNK1 (potassium two pore domain channel subfamily K member 1)
- NALCN (sodium leak channel, non-selective)
- PKD2 (polycystin 2, transient receptor potential cation channel)
- PKD2L1 (polycystin 2 like 1, transient receptor potential cation channel)
- SCN10A (sodium voltage-gated channel alpha subunit 10)
- SCN1A (sodium voltage-gated channel alpha subunit 1)
- SCN1B (sodium voltage-gated channel beta subunit 1)
- SCN2A (sodium voltage-gated channel alpha subunit 2)
- SCN3A (sodium voltage-gated channel alpha subunit 3)
- SCN4A (sodium voltage-gated channel alpha subunit 4)
- SCN4B (sodium voltage-gated channel beta subunit 4)
- SCN5A (sodium voltage-gated channel alpha subunit 5)
- SCN8A (sodium voltage-gated channel alpha subunit 8)
- SCN9A (sodium voltage-gated channel alpha subunit 9)
- SCNN1A (sodium channel epithelial 1 subunit alpha)
- SCNN1B (sodium channel epithelial 1 subunit beta)
- SCNN1D (sodium channel epithelial 1 subunit delta)
- SCNN1G (sodium channel epithelial 1 subunit gamma)
- SHROOM2 (shroom family member 2)
- SLC4A11 (solute carrier family 4 member 11)
- TPCN1 (two pore segment channel 1)
- TPCN2 (two pore segment channel 2)
- TRPM4 (transient receptor potential cation channel subfamily M member 4)
- TRPM5 (transient receptor potential cation channel subfamily M member 5)
